Organism: Danio rerio
Source: Alliance of Genome Resources disease annotations
Evidence codes: IEA electronic annotation

Associated genes (13):
- esr2a (estrogen receptor 2a): marker via orthology, IEA based on ESR2 (Hsa)
- esr2b (estrogen receptor 2b): marker via orthology, IEA based on ESR2 (Hsa)
- ghrh (growth hormone releasing hormone): implicated via orthology, IEA based on GHRH (Hsa)
- gnas (GNAS complex locus): implicated via orthology, IEA based on GNAS (Hsa)
- hnrpkl (heterogeneous nuclear ribonucleoprotein K, like): marker via orthology, IEA based on Hnrnpk (Rno)
- il6st (interleukin 6 cytokine family signal transduce): implicated via orthology, IEA based on Il6st (Rno)
- men1 (multiple endocrine neoplasia I): implicated via orthology, IEA based on MEN1 (Hsa)
- pou1f1 (POU class 1 homeobox 1): implicated via orthology, IEA based on POU1F1 (Hsa)
- prkcaa (protein kinase C, alpha, a): implicated via orthology, IEA based on PRKCA (Hsa)
- prkcab (protein kinase C, alpha, b): implicated via orthology, IEA based on PRKCA (Hsa)
- rb1 (retinoblastoma 1): marker via orthology, IEA based on Rb1 (Rno)
- srsf1a (serine and arginine rich splicing factor 1a): marker via orthology, IEA based on SRSF1 (Hsa)
- srsf1b (serine and arginine rich splicing factor 1b): marker via orthology, IEA based on SRSF1 (Hsa)

Further genes annotated to more specific terms (96):
hid1a, aqp3a, gli2a, ndnl2, rnpc3, sdha, cdkn1a, bglapl, igfals, cdkn1bb, prps1a, slc4a4a, dnmt3aa, tbx19, ghsra, srd5a2b, btk, eif2s3, bmp4, wfs1b, gdnfb, robo1, prlra, clcnk, tg,
gli2b, egfrb, ptgs2b, prps1b, cebpd, dna2, gh1, wfs1a, sox1b, gpr101, prop1, otx2b, cdh23, scg5, egfra, smtlb, spag17, slc4a4b, maptb, sox1a, prlrb, lhx4, ghrhrb, usp8, cisd2,
grnb, dnmt3ab, pgr, smpd3, mthfr, grna, stim1a, mycb, mt-nd1, ghra, aqp3b, abcc3, gpc3, zgc:56585, ptgs2a, avp, sirt1, myca, cyfip1, aip, prl, gdnfa, avpr2ab, ghrhra, ghsrb,
has2, bglap, hesx1, smtla, ghrhrl, lhx3, th, hid1b, avpr2aa, ghrb, oxt, srd5a2a, slc6a3, drd2a, srd5a1, prl2, drd2b, sox3, hsd3b2, uox, hpgd

Disease: pituitary gland disease
An endocrine system disease that is located in the pituitary gland.
Identifier: DOID:53
Synonyms: Adenohypophyseal Disease; adenohypophyseal diseases; Anterior Pituitary Disease; anterior pituitary diseases; Hypophyseal Disorder; hypophyseal disorders
Parent terms: is a hypothalamic disease; is a endocrine system disease
Child terms with annotated genes: isolated growth hormone deficiency type IB (6); hyperpituitarism (20); inappropriate ADH syndrome (2); Pituitary Neoplasms (21); hypopituitarism (37); diabetes insipidus (26)
